Gene list: actin binding
Organism: Danio rerio
Source: FishEnrichr library Phenotype GeneRIF Predicted zscore
Set type: genes predicted for the term from their co-expression with genes already linked to it

Genes (84):
- mylk3 (myosin light chain kinase 3)
- rnf207b (ring finger protein 207b)
- igf2bp1 (insulin like growth factor 2 mRNA binding protein 1)
- cdon (cell adhesion associated, oncogene regulated)
- lamb1a (laminin subunit beta 1a)
- notch1b (notch receptor 1b)
- kdr (kinase insert domain receptor (a type III receptor tyrosine kinase))
- fn1b (fibronectin 1b)
- lama5 (laminin subunit alpha 5)
- vgll4b (vestigial-like family member 4b)
- col18a1a (collagen type XVIII alpha 1 chain a)
- angptl2b (angiopoietin like 2b)
- kank2 (KN motif and ankyrin repeat domains 2)
- mcamb (melanoma cell adhesion molecule b)
- zeb1b (zinc finger E-box binding homeobox 1b)
- kdm6ba (lysine demethylase 6Ba)
- notch3 (notch receptor 3)
- cdh5 (cadherin 5)
- myo18aa (myosin XVIIIAa)
- meis1b (Meis homeobox 1 b)
- cav1 (caveolin 1)
- myo1cb (myosin Ic, paralog b)
- creb3l2 (cAMP responsive element binding protein 3 like 2)
- plod1a (procollagen-lysine, 2-oxoglutarate 5-dioxygenase 1a)
- itgav (integrin subunit alpha V)
- ltbp3 (latent transforming growth factor beta binding protein 3)
- hmcn2 (hemicentin 2)
- sptan1 (spectrin alpha, non-erythrocytic 1)
- wnk1b (WNK lysine deficient protein kinase 1b)
- plxnb2a.1 (plexin b2a, tandem duplicate 1)
- frem1b (Fras1 related extracellular matrix 1b)
- ptch2 (patched 2)
- akt2 (AKT serine/threonine kinase 2)
- col12a1b (collagen, type XII, alpha 1b)
- vclb (vinculin b)
- col4a6 (collagen, type IV, alpha 6)
- gsk3ba (glycogen synthase kinase 3 beta, genome duplicate a)
- klf6a (KLF transcription factor 6a)
- col1a1b (collagen, type I, alpha 1b)
- gli2a (GLI family zinc finger 2a)
- erbb2 (erb-b2 receptor tyrosine kinase 2)
- tgfb3 (transforming growth factor, beta 3)
- notch2 (notch receptor 2)
- myh10 (myosin, heavy chain 10, non-muscle)
- lrp5 (low density lipoprotein receptor-related protein 5)
- fbn3 (fibrillin 3)
- dusp6 (dual specificity phosphatase 6)
- macf1a (microtubule actin crosslinking factor 1a)
- col4a5 (collagen type IV alpha 5 chain)
- qkia (QKI, KH domain containing, RNA binding a)
- tnnt2a (troponin T type 2a (cardiac))
- il6st (interleukin 6 cytokine family signal transduce)
- amotl2a (angiomotin like 2a)
- flncb (filamin C, gamma b (actin binding protein 280))
- sox9a (SRY-box transcription factor 9a)
- ppp2r3a (protein phosphatase 2, regulatory subunit B'', alpha)
- smad1 (SMAD family member 1)
- dysf (dysferlin, limb girdle muscular dystrophy 2B (autosomal recessive))
- myo18ab (myosin XVIIIA b)
- mdka (midkine a)
- tgfb2 (transforming growth factor, beta 2)
- jam3b (junctional adhesion molecule 3b)
- itgb1a (integrin subunit beta 1a)
- popdc2 (popeye domain cAMP effector 2)
- epha4a (eph receptor A4a)
- zbtb16a (zinc finger and BTB domain containing 16a)
- ntn2 (netrin 2)
- jag1b (jagged canonical Notch ligand 1b)
- dag1 (dystroglycan 1)
- gna12a (G protein subunit alpha 12a)
- myo1ea (myosin IEa)
- hspb7 (heat shock protein family B (small) member 7)
- zbtb4 (zinc finger and BTB domain containing 4)
- yap1 (Yes1 associated transcriptional regulator)
- ephb4a (eph receptor B4a)
- rock2a (rho-associated, coiled-coil containing protein kinase 2a)
- mmp15b (matrix metallopeptidase 15b)
- tbx20 (T-box transcription factor 20)
- fn1a (fibronectin 1a)
- ndrg4 (NDRG family member 4)
- fgfr2 (fibroblast growth factor receptor 2)
- adgra2 (adhesion G protein-coupled receptor A2)
- mef2ca (myocyte enhancer factor 2ca)
- nppa (natriuretic peptide A)
